Gene list: gal
Species: Homo sapiens
Database: Harmonizome dataset GeneRIF Biological Term Annotations
Description: galanin/GMAP prepropeptide. Galanin is small neuropeptide that functions as a cellular messenger within the central and peripheral nervous systems, modulating diverse physiologic functions (Mechenthaler, 2008 [PubMed 18500643]).[supplied by OMIM, Jan 2009] (NCBI Entrez Gene Database, 51083)
Set type: biological term
Association: gene-biological term associations from literature-supported statements describing functions of genes
Measurement: association by literature curation

Genes (8):
CHST1, FUCA1, GAL, GALR1, GALR2, GALR3, GLA, GLB1
